integrin-mediated signaling pathway
Caenorhabditis elegans, Gene Ontology annotations

The series of molecular signals initiated by an extracellular ligand binding to an integrin on the surface of a target cell, and ending with the regulation of a downstream cellular process, e.g. transcription.

Identifier: GO:0007229
Synonyms: integrin-mediated signalling pathway
Parent terms: is a cell surface receptor signaling pathway
Aspect: biological process
Evidence codes: IBA biological aspect of ancestor; IEA electronic annotation; IGI genetic interaction

Genes annotated directly (5):
- ina-1 (Integrin alpha ina-1): involved in, IBA
- pat-2 (Integrin alpha pat-2): involved in, IBA
- pat-3 (Integrin beta pat-3): involved in, IBA
- pat-4 (Integrin-linked protein kinase homolog pat-4): involved in, IGI with unc-112 PMID:12015115; IBA; IEA
- unc-112 (Protein unc-112): involved in, IEA
